microRNA set: neuromast hair cell development (GO:0035675)
Species: Homo sapiens
Database: miEAA, GO Annotations indirect mature

microRNAs (7):
- hsa-miR-5187-5p
- hsa-miR-552-3p
- hsa-miR-619-5p
- hsa-miR-6506-5p
- hsa-miR-6728-5p
- hsa-miR-6744-5p
- hsa-miR-764
